Organism: Mus musculus
Source: miEAA, GO Annotations indirect mature

microRNAs (7):
- mmu-miR-3081-3p
- mmu-miR-466i-5p
- mmu-miR-199a-5p
- mmu-miR-466d-5p
- mmu-miR-2139
- mmu-miR-466l-5p
- mmu-miR-466k

microRNA set: interleukin-16 receptor activity (GO:0042012)
